MAP2K2 (mitogen-activated protein kinase kinase 2)
Homo sapiens, KEA3, GTEx.coexp library

Content: genes co-expressed with the kinase across GTEx samples

Co-expressed genes (300):
SLC22A14 BCL2L14 BRWD1-AS2 GTSF1 TMEM239 PTRHD1 MARCHF11 PLEKHJ1 SAXO5 CFAP184 BAG6 CATSPER1 SLC39A3 CHCHD5 WDR5 LIAT1 STKLD1 FIBP HSPA1L ABCC12 ZBED5-AS1 GPR137 CATSPER3 NAA80 SPACA4
PAOX SPACDR C12orf42 SRRM2-AS1 BSN-DT ATP23 C2orf42 CCDC87 KLHDC9 DGCR6L LINC01134 ARRDC5 ATP1A4 AURKAIP1 GARIN5A ZSCAN5A VARS1 CABLES2 PIAS4 ZMYND12 LINC02901 CFAP92 ACRBP PDXK CDC34
PIAS2 NDUFAF7 TEX264 MYG1 BRAP MAP3K14-AS1 LRRC56 TAF10 TRAPPC5 YBX2 PCAT6 DCUN1D1 ZC2HC1C CLEC16A CSNK1G2 H1-7 PCSK4 LEF1-AS1 TUBB4B PPM1J FAM181A-AS1 RANGAP1 FBRS ZNF646 FAM220A
SSNA1 NAA38 TXNL4A SMPD2 SHARPIN FBXO24 YBEY PRR22 C16orf90 FUZ ABHD1 MFF DALRD3 ELOF1 FAM209B TSPAN17 BOLL ISG20L2 EPN1 DNAL4 GRK4 OPLAH SPACA3 TTC39A ADAD2
WDR24 CCDC197 SOFU1 ATP6V1E2 IFI27L1 NT5M AARSD1 DYRK1B CCDC157 NGLY1 SLC35E4 CENPS LINC01191 UBXN6 WDTC1 AMZ2 COA8 PTPA UBE2J2 ART5 C1orf56 MRPL51 KIF24 ABHD16B MCRIP2
SIRPD ANTKMT AFG1L ATG9A STX18 UBBP4 ARMC12 RNF126 JPT1 DPCD FAM181A CLDND2 MRPL28 UBE2S GARIN1A SPATA24 FBXO25 CPA5 CFAP46 PRR19 TBL3 INTS1 ZNF839 SYMPK GPS1
SFMBT1 RBAKDN WDR62 TESMIN RHBDD3 MROH8 SGTA IZUMO4 NRAV THOP1 ACTL10 BSG CMTM2 PGP TIMM50 ASPSCR1 CCHCR1 FAM238A COG4 PPP1R7 JARID2-AS1 TBC1D10B RNF157-AS1 EXOSC4 ZNF628
LINC00930 HDGFL2 SAC3D1 SWI5 SLC38A7 C16orf95 ALKBH7 MRGBP FBXW5 ZNF213 HIRIP3 RMND5B VCF1 PWWP2B ATPAF2 MRPS15 PHKG2 SURF2 SLC35G3 NDUFAF3 LRWD1 C16orf96 ANAPC11 FAM222A-AS1 USP2
SPATC1L CCDC34 CIMAP1D FAM221B GPS2 TUBG1 FNDC11 POLRMT MLST8 RSPH9 PSENEN CIAPIN1 ZMYND19 LCMT1 NTMT1 NOSIP SMKR1 STK11 INCA1 SAYSD1 LSM4 GGA1 PDRG1 PKMYT1 ZNF688
REXO4 ELP5 NFKBIB CUL3 FAM209A DVL1 ZNHIT2 PROCA1 CARM1 DUS2 RUVBL2 KIF9 INO80C RPUSD3 SPATC1 UBL7 PFDN6 CATSPER4 PPM1G MRPL38 COPE ZMYND10 RNF114 PPP6R2 SYCE3
CCDC63 PTDSS2 GKAP1 NOC4L CPTP DNAJC4 DRICH1 TEX22 MFSD6L ROPN1L IPO4 MED25 NELFE MED26 ABCA17P MEPCE PPP1R36 NRDC CMTM1 PCYT2 DRG1 ATG4D PPP6R1 LRRC73 SPATA33
POLL TMEM191C YPEL1 KLHDC3 FAM229A EGLN2 POLR2I PRKAR2A-AS1 IRAG1-AS1 GLRX2 LRRC27 PLAAT1 SUGP1 ETV2 PSMF1 ZFTRAF1 GTF2A2 NDUFV2-AS1 MISFA ELOB TMEM191A BAP1 RPL10L CRAT VRK3
